# atrial standstill 1

Organism: Rattus norvegicus
Source: Rat Genome Database disease ontology annotations
Evidence codes: ISO sequence orthology

A heart conduction disease that is characterized by a transient or permanent absence of electrical and mechanical atrial activity and that has material basis in coinheritance of a variant in the SCN5A gene in combination with a rare connexin-40 genotype.

Genes annotated directly (3):
- Scn5a (sodium voltage-gated channel alpha subunit 5): ISO from ClinVar PMID:16188595
- Nppa (natriuretic peptide A): ISO from CTD
- Gja5 (gap junction protein, alpha 5): ISO from CTD; ISO from OMIM; ISO from ClinVar PMID:16790700

Identifier: DOID:0080662
Synonyms: Atrial Cardiomyopathy with Heart Block; Atrial Standstill; Atrial Standstill 1, Digenic; ATRST1; familial cardiomyopathy with conduction disturbance
Parent terms: is a autosomal dominant disease; is a heart conduction disease; is a Atrial Dilation and Standstill; is a Heart Block
